# Vissers-Bodmer syndrome

Organism: Rattus norvegicus
Source: Alliance of Genome Resources disease annotations
Evidence codes: IEA electronic annotation

A syndrome that is characterized by global developmental delay with variably impaired intellectual development, speech delay, motor delay, and behavioral abnormalities apparent from infancy and that has material basis in heterozygous mutation in the CNOT1 gene on chromosome 16q21.

Associated genes (1):
- Cnot1 (CCR4-NOT transcription complex, subunit 1): implicated via orthology, IEA based on CNOT1 (Hsa), Not1 (Dme)

Identifier: DOID:0081397
Synonyms: VIBOS
Parent terms: is a autosomal dominant disease; is a intellectual disability; is a syndrome; is a speech disorder
